# premature cell separation after cytokinesis

Organism: Schizosaccharomyces pombe
Source: PomBase single-locus phenotype annotations

A cellular process phenotype observed in the vegetative growth phase of the life cycle in which cell separation after cytokinesis begins earlier than normal.

Genes whose perturbation gives this phenotype (1):
- mor2 (morphogenesis protein Mor2): nak1-mor2 (fusion_or_chimera, Not assayed or wild type, microscopy) PMID:24972934

Identifier: FYPO:0008401
Parent terms: is a abnormal cell separation after cytokinesis
